Lymphatic endothelial cell, Skin, Extra-Mammary Paget’s Disease
Homo sapiens, CellMarker 2.0

Cell Ontology: CL:0002138
Papers: The Msi1-mTOR pathway drives the pathogenesis of mammary and extramammary Paget's disease. Cell research 2020 (PMID 32457396)
Tissue: Skin
Condition: Extra-Mammary Paget’s Disease

Marker genes (1):
- LYVE1 (lymphatic vessel endothelial hyaluronan receptor 1): experiment (PMID 32457396)
